Organism: Homo sapiens
Source: Harmonizome dataset Pathway Commons Protein-Protein Interactions
Set type: interacting protein
Association: protein-protein associations from low-throughput or high-throughput protein-protein interaction data
Measurement: association by data aggregation

Genes (24):
VAV1, CD2, ZAP70, RASA1, PRKCA, PIK3C3, CD6, CAMK2D, LCK, PIK3R1, PRKCB, FYN, PTPN6, CD72, PRKCG, CD247, CD4, CSNK2A1, CD27, HNRNPU, CBL, CD79B, CD79A, DYNLT3

Gene set: CD5
CD5 molecule.  (NCBI Entrez Gene Database, 921)
Link: http://www.ncbi.nlm.nih.gov/gene/921
